Disease: Follicular Cyst
Species: Rattus norvegicus
Database: Rat Genome Database disease ontology annotations
Description: Cyst due to the occlusion of the duct of a follicle or small gland.
Identifier: DOID:9006379
Synonyms: Follicular Cysts
Parent terms: is a Cysts
Evidence codes: ISO sequence orthology

Genes annotated directly (2):
- Notch2 (notch receptor 2): ISO from CTD PMID:37277016
- Scarb1 (scavenger receptor class B, member 1): ISO from CTD PMID:20404351
